# hsa-miR-320c

Organism: Homo sapiens
Source: Harmonizome dataset TargetScan Predicted Nonconserved microRNA Targets
Set type: microRNA
Association: target gene-microRNA associations predicted using nonconserved miRNA seed sequences
Measurement: association by computational motif search

Genes (533):
MAPDA, DSCC1, GSKIP, SIRT4, FBXO3, DMXL1, PHTF2, SERF1B, SERF1A, NAA15, ETFA, HHLA2, MED7, MTRF1, PANX1, FADD, CPED1, BNIP3, CUTC, DNER, ALOX12, FAAP24, C6orf118, VEPH1, SARNP,
ASAH2B, SHCBP1, DDX54, GCG, KRTAP4-1, SMNDC1, BAZ1A, ASAH2, MTRR, UPK1B, SMIM19, ZNF214, ZMYND11, TRIM24, ZNF677, PCGF1, MFSD8, SLCO3A1, ALG13, OGN, CARINH, PUS7, ZCCHC12, ARHGAP5, FAM89A,
CDCA3, MRPL22, PSMA5, TMEM128, MLF1, GET4, RAD51AP1, POLR1C, PDLIM5, EPPIN, MC2R, VEZT, LRRC66, RASGRP1, PPIL6, PDPR, YWHAH, NFATC3, HADH, SNRPD3, CREBZF, SOAT1, FGB, HLA-DOA, MBIP,
MRAP2, ZNF705D, PPM1A, LEPR, PRAMEF19, STK26, ZNF670, NOD2, BKGD, LOC391003, INSM2, HOXA5, RTP1, EDEM1, ZNF705A, RPGR, ZNF813, FRRS1L, PHOSPHO1, GNA13, RBM7, ZWILCH, BHLHE41, MAGI3, IL1RAP,
MCOLN2, KLF5, LOC81691, TSLIG1, KIN, DBR1, SPATA31D4, SPATA31D3, CCDC17, IFIT2, TMEM98, PPHLN1, ATP11A, DPY30, DRC11, NAT1, XRCC4, TXNIP, GLIPR2, RNF138, MARK1, WDR19, PICALM, DYNC2H1, FMN1,
LPL, TMEM230, ANGEL1, ZBTB21, GJB4, BBS5, EYA1, TIGAR, MRPL35, RFESD, BLOC1S5, SP100, SEMA3A, SYT1, SLC46A2, CYP1A2, FGL1, BNC1, ZNF780A, NIP7, PLPPR1, UTY, CDIN1, TPH1, CLPX,
SYTL4, LAMP2, ZNF449, TRPC5, DIP2C, GPRASP1, WNT10B, RBP7, AGBL4, GOPC, IL12B, FBXO45, MPPED2, CEP120, LOC100132146, IDI2, C1QTNF9, QKI, DDX42, HNRNPF, MTMR6, USP25, LOC100506688, NCBP1, KBTBD3,
MT2A, EPB41L4B, OLFM3, SLC9A2, JMJD4, TPM1, MORC3, KLHL14, ARHGAP28, SNX4, MCMDC2, TCAIM, GPD2, COX11, PUSL1, EOGT, SUB1, ZNF22, TVP23A, NIN, STAT4, GABRA5, EIF2D, TASOR2, MUC2,
ITGA4, ZMYM5, ASB5, OTUD6B, MANBA, MSL1, PPM1B, CDK5RAP1, WDR47, AEN, XBP1, HLTF, DIPK1B, SERINC3, MRPS18B, JAK2, CLK1, EMB, TRIM52, SDHA, EIF3J, SMAD9, LYSMD4, RGS10, TDG,
SKA1, SOWAHA, SEPSECS, EPCIP, ZNF267, RDH12, CANT1, TMEM217, TTPA, VCF2, METAP2, LRATD2, C5orf15, PNN, IFNW1, ZFP90, TLCD5, ZRANB2, PEX12, ATG2B, CDCA7, UTP14C, PROSER2, PRSS16, SLC16A14,
CCPG1, OAZ2, RASSF10, MTFMT, ATP2C1, SYN3, MAGEB1, MAST4, GOLM1, CGA, POLR1B, COL24A1, ZNF223, TEX56P, C15orf61, SPIN4, LTB4R, PFKM, CENPN, TRMT10A, MPZL2, CREG1, STIL, TMED6, EXO1,
TMEM100, VXN, LAPTM4A, KMT2E, PRR34, ST7, NR2C2, PPP1R9A, DNAI7, AZIN1, SPATA18, TAF7, MYOF, LAIR1, RAD51, SPRYD4, CEP85, KRI1, BPNT1, FBXL14, IL31RA, TTC14, VHL, MAPT, GLRX,
RNPC3, ADH5, TPR, MXD1, RHOBTB1, HDAC9, NDUFS1, SLC5A3, LARS1, SREK1, YOD1, GCM2, SLC39A8, SLC17A6, MIB1, ADGRV1, RBM45, MBOAT1, ENAH, KITLG, CYTIP, ICE1, BNIP5, KIF14, ELOC,
BAALC, FBXW11, RRN3, RNASET2, CBX3, STRIP2, IL5RA, TMEM144, COQ5, MTPAP, SLC22A12, IRAK3, CASP3, NR3C2, GCNT4, DNAJC15, SORCS2, CFAP97, SYNE1, INA, CDKL3, SLC2A12, PCNP, DISC1, MRO,
ZNF367, B4GALT4, SYNCRIP, DTX3L, PDIK1L, DCK, KANK1, SLC10A7, HLA-DPA1, APTX, ATP5PB, DMAC2, CX3CR1, SMLR1, LRIT1, PPP2R3A, PABIR3, SEPTIN2, CLEC12B, GPR174, DYNC1I2, TFPI, ZNF425, RNF141, UTP6,
YPEL2, UTP23, CDV3, ZNF671, VSIG4, TMEM39A, ZNF343, ELAC1, LINC02874, ZNF33A, RIMKLB, RBM25, ARL2BP, PLEKHG7, GLUD1, WLS, HOXD1, ORC5, PXK, FCRL4, PLS1, ABCF1, SNTB1, TNFRSF9, RBM41,
CCDC149, NCOR1, DAG1, GPCPD1, BCL2L11, KCNV1, PNRC2, IGSF1, TATDN2, TMEM255A, MLIP, TMEM33, TC2N, MAP1LC3B2, RBMS2, TOMM34, LDHAL6A, ELAPOR2, RPS6KC1, PACRG, WDR62, BHMT, VSIG10, RO60, ST8SIA4,
PHB1, ARHGEF26, MRTO4, SPINK5, LRPPRC, DBF4, NBPF4, LIX1L, C12orf76, GRTP1, HASPIN, NT5C2, CMTM3, PRTFDC1, OAS2, RIOK3, PPP1R12B, ATP13A3, JAM3, SDHD, TMSB15A, CREB3L2, VIPR1, ZNF281, WARS1,
ACBD3, RBMXL1, STAT3, TPM3, PATE3, VPS8, SRPRA, XAGE3, RASGRF1, C1RL, DUSP4, BTBD1, RAPH1, XRCC5, SEC22C, TAF5, TMPO, IRF2BP2, FYTTD1, HECTD2, ASPH, CDS2, PARD3, PDE6A, CISD2,
ZNF146, MITF, LAMC1, RIPPLY3, PHF3, VIRMA, TNFRSF17, ZNF107, ZNF280B, ALDH6A1, IPO7, NELL2, AK2, TMCO1, MEGF9, CCDC25, TDP1, JMY, CD274, HHIPL1, ATP9A, PGGHG, LDB2, DIPK1A, IRX2,
PTGFRN, ANOS1, SMARCA5, SDR9C7, CMTR2, HKDC1, NCAPD3, CD74, FLJ44635, FJX1, NFATC2IP, DCTN5, CHEK1, KICS2, FBXW8, NRP1, NCBP3, ARHGAP22, OCEL1, AGGF1, MTNAP1, SCLY, TMEM123, PRKCG, CHRNA3,
ZNF345, TRIM42, NAA80, AIMP1, PDE4DIP, PRSS35, SLC15A5, SLC30A7

Link: http://www.targetscan.org/cgi-bin/targetscan/vert_70/targetscan.cgi?mirg=hsa-miR-320c
